Organism: Drosophila melanogaster
Source: Alliance of Genome Resources disease annotations
Evidence codes: IEA electronic annotation

Associated genes (83):
- Akt (Akt kinase): marker via orthology, IEA based on AKT2 (Hsa) | implicated via orthology, IEA based on Akt2 (Rno)
- aPKC (atypical protein kinase C): implicated, CEA (P{UAS-aPKC.WT.CAAX}unspecified) PMID:29445734
- asp (abnormal spindle): marker via orthology, IEA based on ASPM (Hsa)
- Atg7 (Autophagy-related 7): implicated via orthology, IEA based on Atg7 (Rno)
- B-H1 (BarH1): marker via orthology, IEA based on BARHL1 (Hsa)
- B-H2 (BarH2): marker via orthology, IEA based on BARHL1 (Hsa)
- Brd7-9 (Bromodomain containing 7/9): marker via orthology, IEA based on BRD7 (Hsa)
- Caf1-105 (Chromatin assembly factor 1, p105 subunit): marker via orthology, IEA based on CHAF1B (Hsa)
- Caf1-180 (Chromatin assembly factor 1, p180 subunit): implicated via orthology, IEA based on CHAF1A (Hsa)
- CaMKII (Calcium/calmodulin-dependent protein kinase II): marker via orthology, IEA based on CAMK2A (Hsa)
- Ccn (Ccn): implicated via orthology, IEA based on CCN1 (Hsa)
- Cdk4 (Cyclin-dependent kinase 4): implicated via orthology, IEA based on CDK6 (Hsa) | marker via orthology, IEA based on CDK4 (Hsa); IEA based on CDK6 (Hsa)
- CG10226 (uncharacterized protein): implicated via orthology, IEA based on Abcb1b (Rno)
- CG11444 (uncharacterized protein): marker via orthology, IEA based on PDAP1 (Hsa)
- CG13950 (uncharacterized protein): marker via orthology, IEA based on Lgals3 (Rno)
- CG17528 (uncharacterized protein): marker via orthology, IEA based on DCX (Hsa)
- CG17698 (uncharacterized protein): marker via orthology, IEA based on CAMKK2 (Hsa)
- CG2082 (uncharacterized protein): marker via orthology, IEA based on NDRG4 (Hsa)
- CG4438 (uncharacterized protein): marker via orthology, IEA based on PDAP1 (Hsa)
- Cont (Contactin): marker via orthology, IEA based on CNTN2 (Hsa)
- Ctl1 (Choline transporter-like 1): implicated via orthology, IEA based on SLC44A1 (Hsa)
- CtsB (Cathepsin B): implicated via orthology, IEA based on Ctsb (Rno)
- CycD (Cyclin D): implicated via orthology, IEA based on CCND1 (Hsa) | marker via orthology, IEA based on CCND1 (Hsa)
- Cyp303a1 (Cytochrome P450 303a1): implicated via orthology, IEA based on CYP2E1 (Hsa)
- DAT (Dopamine transporter): marker via orthology, IEA based on Slc6a3 (Rno)
- Ddr (Discoidin domain receptor): marker via orthology, IEA based on DDR1 (Hsa)
- Det (Deterin): marker via orthology, IEA based on Birc5 (Rno)
- DNAlig4 (DNA ligase 4): implicated via orthology, IEA based on LIG4 (Hsa)
- Dsor1 (Downstream of raf1): implicated via orthology, IEA based on MAP2K1 (Hsa)
- Dsp1 (Dorsal switch protein 1): implicated via orthology, IEA based on Hmgb1 (Rno)
- E2f1 (E2F transcription factor 1): marker via orthology, IEA based on E2F1 (Hsa); IEA based on E2F3 (Hsa)
- Egfr (Epidermal growth factor receptor): implicated, CEA (P{UAS-Pi3K92E.CAAX}unspecified|P{UAS-Egfr.Act.U}unspecified) PMID:33789112 | marker via orthology, IEA based on EGFR (Hsa) | implicated via orthology, IEA based on EGFR (Hsa), ERBB2 (Hsa), Egfr (Rno)
- egg (eggless): marker via orthology, IEA based on SETDB1 (Hsa)
- EndoA (Endophilin A): implicated via orthology, IEA based on SH3GL1 (Hsa), Sh3gl1 (Rno) | marker via orthology, IEA based on SH3GL1 (Hsa)
- Ercc1 (Ercc1): implicated via orthology, IEA based on ERCC1 (Hsa)
- Gas41 (Gas41): marker via orthology, IEA based on Yeats4 (Rno)
- gb (genderblind): implicated via orthology, IEA based on Slc7a5 (Rno)
- HDAC3 (Histone deacetylase 3): marker via orthology, IEA based on HDAC3 (Hsa)
- Hsc70-3 (Heat shock protein 70 cognate 3): marker via orthology, IEA based on HSPA5 (Hsa)
- htl (heartless): implicated, CEA (P{UAS-htl.λ.M}unspecified) PMID:19724682
- Idh (Isocitrate dehydrogenase): implicated via orthology, IEA based on IDH1 (Hsa); IEA based on IDP1 (Sce), IDP2 (Sce)
- inaC (inactivation no afterpotential C): implicated via orthology, IEA based on PRKCA (Hsa)
- InR (Insulin-like receptor): implicated, CEA (P{UAS-InR.U}unspecified) PMID:19724682 | implicated via orthology, IEA based on IGF1R (Hsa)
- JhI-21 (Juvenile hormone Inducible-21): implicated via orthology, IEA based on Slc7a5 (Rno)
- Kdm5 (Lysine demethylase 5): marker via orthology, IEA based on KDM5B (Hsa) | implicated via orthology, IEA based on KDM5B (Hsa)
- Mdr49 (Multi drug resistance 49): implicated via orthology, IEA based on Abcb1b (Rno)
- Mdr50 (Multi drug resistance 50): implicated via orthology, IEA based on Abcb1b (Rno)
- Mdr65 (Multi drug resistance 65): implicated via orthology, IEA based on Abcb1b (Rno)
- MESK2 (Misexpression suppressor of KSR 2): marker via orthology, IEA based on NDRG4 (Hsa)
- mnd (minidiscs): implicated via orthology, IEA based on Slc7a5 (Rno)
- mTor (mechanistic Target of rapamycin): marker via orthology, IEA based on MTOR (Hsa)
- mus201 (mutagen-sensitive 201): implicated via orthology, IEA based on ERCC5 (Hsa)
- Nadsyn (NAD synthetase): implicated via orthology, IEA based on NADSYN1 (Hsa)
- Nf1 (Neurofibromin 1): implicated via orthology, IEA based on NF1 (Hsa)
- Nos (Nitric oxide synthase): marker via orthology, IEA based on NOS3 (Hsa)
- p53 (p53): implicated via orthology, IEA based on TP53 (Hsa)
- Pcmt (Protein-L-isoaspartate (D-aspartate) O-methyltransferase): marker via orthology, IEA based on Pcmt1 (Rno)
- phtm (phantom): implicated via orthology, IEA based on CYP2E1 (Hsa)
- Pi3K21B (Pi3K21B): marker via orthology, IEA based on PIK3R3 (Hsa)
- Pi3K92E (Phosphatidylinositol 3-kinase 92E): implicated, CEA (P{UAS-Pi3K92E.CAAX}unspecified|P{UAS-Egfr.Act.U}unspecified) PMID:33789112; CEA (P{Dp110-CAAX}unspecified|P{UAS-hEGFR.Δ}unspecified) PMID:30737087; CEA (P{Dp110-CAAX}unspecified|P{UAS-hEGFR.Δ}unspecified) PMID:33978540; 2 more
- Pkc53E (Protein C kinase 53E): implicated via orthology, IEA based on PRKCA (Hsa)
- PolE1 (DNA polymerase epsilon subunit 1): implicated via orthology, IEA based on POL2 (Sce)
- Pten (Phosphatase and tensin homolog): implicated, CEA (P{UAS-Ras85D.V12}unspecified|P{UAS-Pten.RNAi.U}unspecified) PMID:27569208; CEA (P{UAS-Pten.RNAi.Exel}unspecified|P{UAS-Ras85D.V12.U}unspecif) PMID:32457905 | implicated via orthology, IEA based on PTEN (Hsa)
- Pvf1 (PDGF- and VEGF-related factor 1): implicated via orthology, IEA based on PDGFA (Hsa), PDGFB (Hsa) | marker via orthology, IEA based on PDGFB (Hsa)
- Pvr (PDGF- and VEGF-receptor related): marker via orthology, IEA based on KDR (Hsa)
- Raf (Raf oncogene): marker via orthology, IEA based on ARAF (Hsa) | implicated, CEA (P{UAS-Raf.CA.U}unspecified) PMID:36763212
- Ras85D (Ras oncogene at 85D): implicated, CEA (P{UAS-Ras85D.V12}unspecified) PMID:39413821; CEA (P{UAS-Ras85D.V12}unspecified|P{UAS-Pten.RNAi.U}unspecified) PMID:27569208; CEA (P{UAS-Pten.RNAi.Exel}unspecified|P{UAS-Ras85D.V12.U}unspecif) PMID:32457905; 1 more | marker via orthology, IEA based on KRAS (Hsa) | implicated via orthology, IEA based on Hras (Mmu)
- Shc (SHC-adaptor protein): implicated via orthology, IEA based on SHC3 (Hsa)
- SiaT (Sialyltransferase): implicated via orthology, IEA based on St6gal1 (Rno)
- Sirt2 (Sirtuin 2): implicated via orthology, IEA based on Sirt2 (Rno)
- Sk1 (Sphingosine kinase 1): marker via orthology, IEA based on Sphk1 (Rno)
- Sk2 (Sphingosine kinase 2): marker via orthology, IEA based on Sphk1 (Rno)
- smal (smoke alarm): marker via orthology, IEA based on DDR1 (Hsa)
- Sox102F (Sox102F): implicated via orthology, IEA based on SOX6 (Hsa)
- spn-B (spindle B): implicated via orthology, IEA based on XRCC3 (Hsa)
- Spn28Dc (Serpin 28Dc): marker via orthology, IEA based on SERPINE1 (Hsa)
- Tes (Testin): implicated via orthology, IEA based on TES (Hsa)
- Tet (Ten-Eleven Translocation (TET) family protein): implicated via orthology, IEA based on Tet2 (Mmu)
- Tet2: implicated, CEA (P{UAS-mTet2.R43G.FLAG}unspecified) PMID:36989121
- Wdr62 (WD repeat domain 62): implicated, CEA (P{UAS-Wdr62.HA}unspecified) PMID:32246948
- XNP (XNP): implicated via orthology, IEA based on ATRX (Hsa)
- Xpd (Xeroderma pigmentosum D): implicated via orthology, IEA based on ERCC2 (Hsa)
- XRCC1 (XRCC1): implicated via orthology, IEA based on XRCC1 (Hsa)

Further genes annotated to more specific terms (98):
agt, Alk, Apc, Apc2, arm, Arp3, Atg6, awd, bbg, bel, betaTub56D, betaTub60D, betaTub85D, betaTub97EF, Bhmt, cact, CG10621, CG43366, CG7772, CG9010, Cht10, Cht7, Cht9, Cirl, Dcp-1,
Decay, Dok, Drice, E(z), eEF2, Elp1, fabp, Fadd, Fas2, Fas3, fh, Fili, fkh, fw, Gapdh1, Gapdh2, gig, GstT1, GstT2, GstT3, GstT4, Hasp, His3.3A, His3.3B, Idgf1,
Idgf2, Idgf3, Idgf4, Idgf5, Idgf6, Kdm4A, Kdm4B, krz, l(2)gl, l(2)k09022, lic, lin-28, ltk, ltl, Lztr1, mav, mre11, Nedd8, NKAIN, not, Nrg, NSD, orb, osa, p23,
Pc, PHDP, Psi, ptc, Ptp10D, Ptp4E, Rbf2, rl, RpL35A, RpL5, Rtel1, Shaw, Shawl, sima, SmE, smo, Spn27A, Spn85F, Stat92E, stv, Su(fu), unc-104, vg

Disease: high grade glioma
A cell type cancer that has material basis in glial cells and is located in brain or located in spine.
Identifier: DOID:3070
Synonyms: glial cell tumor; glial cell tumors; glioma; gliomas; malignant glioma; malignant gliomas
Parent terms: is a cell type cancer; is a spinal disease; is a brain cancer; is a bone cancer
Child terms with annotated genes: brain glioma (25); diffuse midline glioma, H3 K27-altered (2); dysembryoplastic neuroepithelial tumor (1); malignant astrocytoma (115); oligodendroglioma (3); brain stem glioma (1); mixed glioma (1)
